# PAPD5

Organism: Homo sapiens
Source: Enrichr library BioPlex 2017
Set type: proteins that physically interact with the named protein or belong to its complex
Resource: http://bioplex.hms.harvard.edu/

Genes (11):
- WDR46 (WD repeat domain 46)
- CNBP (CCHC-type zinc finger nucleic acid binding protein)
- NPM1 (nucleophosmin 1)
- RPL8 (ribosomal protein L8)
- PPAN (peter pan homolog)
- ZNF2 (zinc finger protein 2)
- DGCR8 (DGCR8 microprocessor complex subunit)
- ZC3HAV1 (zinc finger CCCH-type containing, antiviral 1)
- PUM3 (pumilio RNA binding family member 3)
- RPL30 (ribosomal protein L30)
- RPL37A (ribosomal protein L37a)
